Organism: Homo sapiens
Source: Rat Genome Database disease ontology annotations
Evidence codes: EXP inferred from experiment; IAGP association of genotype and phenotype

Genes annotated directly (1):
- EYS (EGF-like photoreceptor maintenance factor): EXP from CTD; IAGP from ClinVar; IAGP from OMIM; 24 more

Disease: retinitis pigmentosa 25
A retinitis pigmentosa that has material basis in mutation in the EYS gene on chromosome 6q12.
Identifier: DOID:0110384
Synonyms: EYS-RELATED CONDITION; EYS-RELATED DISORDERS; retinitis pigmentosa type 25; RP25
Parent terms: is a autosomal recessive disease; is a retinitis pigmentosa
